microRNA set: OLFML3
Species: Homo sapiens
Database: miEAA, miRTarBase mature

microRNAs (1):
hsa-miR-335-5p
